Phenotype: abnormal ligament morphology
Species: Mus musculus
Database: Mouse Genome Informatics, Mammalian Phenotype annotations of single-gene genotypes
Description: any structural anomaly of the flexible bands of fibrous tissue that connect the articular extremities of bones
Identifier: MP:0005504
Parent terms: is a abnormal skeleton morphology
Child terms with annotated genes: abnormal periodontal ligament morphology (12); abnormal spiral ligament morphology (21); abnormal gubernaculum morphology (4); abnormal stylohyoid ligament morphology (3); abnormal stapes annular ligament morphology (2); abnormal ischiofemoral ligament morphology (1); abnormal posterior longitudinal ligament morphology (1); abnormal iliofemoral ligament morphology (1); abnormal falciform ligament morphology (1); abnormal patellar ligament morphology (1)

Genes whose perturbation gives this phenotype (5):
- Ank (progressive ankylosis): Ank<ank>/Ank<ank> PMID:7276519
- Bmal1 (basic helix-loop-helix ARNT like 1): Bmal1<tm1Bra>/Bmal1<tm1Bra> PMID:15739187
- Enpp1 (ectonucleotide pyrophosphatase/phosphodiesterase 1): Enpp1<ttw>/Enpp1<ttw> PMID:8055108; Enpp1<ttw-Ham>/Enpp1<ttw-Ham> PMID:24770645
- Mecom (MDS1 and EVI1 complex locus): Mecom<tm1Aspe>/Mecom<tm1Aspe> PMID:24316420
- Thbs2 (thrombospondin 2): Thbs2<tm1Bst>/Thbs2<tm1Bst> PMID:9442117

Further genes annotated to more specific terms (45):
Nfe2l2, Slc7a8, Dlx5, Postn, Prrx1, Slc12a2, Dcn, Hoxa10, Tnn, Rxfp2, Ndp, Man2b1, Gdf6, Insl3, Notum, Gabrb2, Slc4a11, Grid1, Thrb, Ctsl, Antxr1, Pou3f4, Tnfrsf11b, Idua, Itga11,
crsp, Plod2, Dmp1, Ibsp, Otos, Atp6v1b1, Slc12a6, Ids, Hgf, Ano5, Dlx6, Slc26a4, Hoxc10, Slit3, Gabrb3, Dspp, Gabra5, Naglu, Mpv17, Slc4a7
